# maintenance of granzyme B location in T cell secretory granule

Organism: Rattus norvegicus
Source: Gene Ontology annotations
Aspect: biological process
Evidence codes: IBA biological aspect of ancestor; ISO sequence orthology; ISS sequence or structural similarity

A process in which the protease granyme B is maintained in a secretory granule in a T cell and prevented from moving elsewhere.

Genes annotated directly (1):
- Srgn (serglycin): involved in, ISS; IBA; ISO

Identifier: GO:0033382
Synonyms: maintenance of granzyme B localization in T lymphocyte secretory granule; maintenance of granzyme B localization in T-cell secretory granule; maintenance of granzyme B localization in T-lymphocyte secretory granule
Parent terms: is a maintenance of protease location in T cell secretory granule; part of granzyme B localization to T cell secretory granule
